Organism: Homo sapiens
Source: CellMarker 2.0
Tissue: Heart
Condition: normal

Marker genes (2):
- FABP7 (fatty acid binding protein 7): reported as BLBP; experiment (PMID 34793438)
- SLC1A3 (solute carrier family 1 member 3): reported as GLAST; experiment (PMID 34793438)

Cell type: Immature glial cell, Heart
Papers: Identification of astroglia-like cardiac nexus glia that are critical regulators of cardiac development and function. PLoS biology 2021 (PMID 34793438)
